Organism: Gallus gallus
Source: Gene Ontology annotations
Aspect: cellular component
Evidence codes: IBA biological aspect of ancestor; IEA electronic annotation; ISS sequence or structural similarity

Genes annotated directly (3):
- VPS51: part of, IBA; IEA; ISS
- VPS53: part of, IEA; IBA
- VPS54: part of, IEA; IBA

GO term: GARP complex
A quatrefoil tethering complex required for retrograde traffic from the early endosome back to the late Golgi and biogenesis of cytoplasmic vesicles.
Identifier: GO:0000938
Synonyms: Golgi associated retrograde protein complex; VFT tethering complex; Vps fifty three tethering complex
Parent terms: is a vesicle tethering complex; part of Golgi apparatus; part of cytoplasmic vesicle
